Organism: Mus musculus
Source: DoRothEA
Confidence scale: A (highest, curated) to E (lowest, predicted from motifs or co-expression)

Confidence A, positive mode of regulation (15):
Ifng, Prf1, Bcl6, Muc1, Ccnd1, Il6st, Bcl2l1, Osm, Cel, Pim1, Esr2, Il2ra, Ccnd3, Esr1, Igf1

Transcription factor: Stat5b (signal transducer and activator of transcription 5B)
